MP:0003863 decreased aggression towards mice
Mus musculus, Enrichr library MGI Mammalian Phenotype 2017

Set type: genes associated with a phenotype

Genes (15):
- Arx (aristaless related homeobox)
- Chst3 (carbohydrate sulfotransferase 3)
- Gdi1 (GDP dissociation inhibitor 1)
- Rgs4 (regulator of G-protein signaling 4)
- En2 (engrailed 2)
- Bbs1 (Bardet-Biedl syndrome 1)
- Gtf2ird1 (general transcription factor II I repeat domain-containing 1)
- Zic2 (zinc finger protein of the cerebellum 2)
- Arhgap32 (Rho GTPase activating protein 32)
- Esr1 (estrogen receptor 1 (alpha))
- Mag (myelin-associated glycoprotein)
- Bbs4 (Bardet-Biedl syndrome 4)
- Ophn1 (oligophrenin 1)
- Syn3 (synapsin III)
- Fmr1 (fragile X messenger ribonucleoprotein 1)
